# TET2 (tet methylcytosine dioxygenase 2) (part 4 of 5)

Organism: Homo sapiens
Source: GTRD 20.06
Method: at least one ChIP-seq meta-cluster of the factor in the promoter, -1000 to +100 bp from the transcription start site

Bound genes, continued:
MLPH, MLST8, MLX, MLXIP, MLXIPL, MLYCD, MMAB, MMACHC, MMADHC, MMD, MMP11, MMS19, MMS22L, MMUT, MNAT1, MND1, MNMIP1, MNS1, MNT, MNX1, MOAP1, MOB1A, MOB3A, MOB3C, MOB4,
MOCS2, MOCS2-DT, MOCS3, MOGS, MOK, MON1A, MON1B, MON2, MORC2, MORC3, MORC4, MORF4L1, MORF4L2, MORN1, MORN2, MORN3, MORN4, MORN5, MOSPD1, MOSPD2, MOSPD3, MOV10L1, MPC2, MPDU1, MPDU1-AS1,
MPG, MPHOSPH10, MPHOSPH10P1, MPHOSPH6, MPHOSPH8, MPHOSPH9, MPI, MPIG6B, MPLKIP, MPND, MPP1, MPP2, MPPE1, MPPED2, MPRIP, MPST, MPV17, MPV17L2, MPZL1, MPZL2, MPZL3, MR1, MRE11, MREG, MRFAP1,
MRFAP1L2, MRGBP, MRI1, MRM1, MRM3, MRNIP, MRNIP-DT, MROH1, MROH6, MROH8, MRPL1, MRPL10, MRPL11, MRPL12, MRPL13, MRPL14, MRPL16, MRPL17, MRPL18, MRPL19, MRPL2, MRPL20, MRPL20-AS1, MRPL21, MRPL24,
MRPL27, MRPL28, MRPL3, MRPL30, MRPL32, MRPL33, MRPL34, MRPL35, MRPL36, MRPL37, MRPL38, MRPL4, MRPL40, MRPL41, MRPL42, MRPL43, MRPL44, MRPL45, MRPL46, MRPL47, MRPL48, MRPL49, MRPL50, MRPL51, MRPL52,
MRPL53, MRPL54, MRPL55, MRPL57, MRPL58, MRPL9, MRPS10, MRPS11, MRPS12, MRPS14, MRPS15, MRPS15P1, MRPS17, MRPS18A, MRPS18B, MRPS18C, MRPS2, MRPS21, MRPS22, MRPS23, MRPS25, MRPS26, MRPS27, MRPS30, MRPS30-DT,
MRPS31, MRPS31P5, MRPS33, MRPS34, MRPS35, MRPS5, MRPS6, MRPS7, MRPS9, MRRF, MRS2, MRTFA, MRTFB, MRTO4, MS4A15, MSANTD2, MSANTD2-AS1, MSANTD4, MSH2, MSH3, MSH5, MSH5-SAPCD1, MSH6, MSI2, MSL1,
MSL2, MSL3, MSL3P1, MSMO1, MSRB1, MST1, MST1L, MST1R, MSTO1, MSX1, MSX2, MT-CO1, MT-CYB, MT-ND1, MT-ND3, MT-ND4, MT-ND4L, MT-ND5, MT-ND6, MT-RNR1, MT-RNR2, MT-TA, MT-TC, MT-TE, MT-TF,
MT-TG, MT-TH, MT-TL1, MT-TL2, MT-TN, MT-TP, MT-TQ, MT-TR, MT-TS2, MT-TT, MT-TV, MT-TW, MT-TY, MT1E, MT1F, MT1X, MT2A, MTA1, MTA1-DT, MTA2, MTA3, MTAP, MTBP, MTCH1, MTCH2,
MTCL1, MTCO3P12, MTCP1, MTERF1, MTERF2, MTERF4, MTF1, MTF2, MTFMT, MTFR1, MTFR1L, MTFR2, MTG1, MTG2, MTHFD1, MTHFD2, MTHFD2L, MTHFR, MTHFSD, MTIF2, MTIF3, MTLN, MTM1, MTMR10, MTMR11,
MTMR12, MTMR14, MTMR2, MTMR3, MTMR4, MTMR9, MTNAP1, MTND1P15, MTND4P28, MTND5P30, MTOR, MTPN, MTR, MTRES1, MTREX, MTRF1L, MTRFR, MTRR, MTSS1, MTSS2, MTTP, MTURN, MTUS1, MTUS1-DT, MTX1,
MTX2, MUC1, MUC12, MUC12-AS1, MUC20, MUCL1, MUS81, MUTYH, MVB12A, MVD, MVK, MVP, MXD1, MXD3, MXD4, MXI1, MYADM, MYB, MYBBP1A, MYBL1, MYBL2, MYC, MYCBP, MYCBP2, MYCL,
MYDGF, MYEF2, MYEOV, MYG1, MYH10, MYH14, MYH9, MYH9-DT, MYL11, MYL12-AS1, MYL12A, MYL12B, MYL5, MYL6, MYL6B, MYLIP, MYNN, MYO10, MYO15A, MYO15B, MYO18A, MYO19, MYO1B, MYO1C, MYO1D,
MYO1E, MYO5A, MYO5C, MYO6, MYO7A, MYO9A, MYO9B, MYOF, MYORG, MYPOP, MYRF, MYRIP, MYSM1, MYZAP, MZF1, MZT1, MZT2A, MZT2B, N4BP1, N4BP2L2, N4BP3, NAA10, NAA15, NAA16, NAA20,
NAA25, NAA30, NAA35, NAA38, NAA40, NAA50, NAA60, NAA80, NAALADL2, NAB1, NAB2, NABP1, NABP2, NACA, NACA4P, NACC1, NACC2, NADK, NADK2, NADSYN1, NAE1, NAGA, NAGK, NAGLU, NAIF1,
NALT1, NAMPT, NAMPT-AS1, NANOS1, NANS, NAP1L1, NAP1L4, NAP1L6P, NAPA, NAPB, NAPEPLD, NAPG, NAPRT, NARF, NARF-AS2, NARS1, NASP, NAT10, NAT14, NAT9, NATD1, NAV2, NAXD, NAXE, NBAS,
NBEAL1, NBEAL2, NBN, NBPF1, NBPF11, NBPF12, NBPF15, NBPF25P, NBPF26, NBPF3, NBPF9, NBR1, NBR2, NCALD, NCAM2, NCAPD2, NCAPD3, NCAPG, NCAPG2, NCAPH, NCAPH2, NCBP1, NCBP2, NCBP2AS2, NCBP3,
NCDN, NCEH1, NCF4-AS1, NCK1, NCK1-DT, NCKAP1, NCKIPSD, NCOA1, NCOA2, NCOA3, NCOA4, NCOA5, NCOA6, NCOA7, NCOR1, NCOR2, NCR3LG1, NCS1, NDC1, NDC80, NDE1, NDEL1, NDFIP1, NDFIP2, NDFIP2-AS1,
NDRG1, NDRG2, NDRG3, NDRG4, NDST1, NDST2, NDUFA11, NDUFA12, NDUFA13, NDUFA2, NDUFA3, NDUFA5, NDUFA6, NDUFA6-DT, NDUFA7, NDUFA8, NDUFA9, NDUFAB1, NDUFAF1, NDUFAF3, NDUFAF4, NDUFAF5, NDUFAF6, NDUFAF7, NDUFAF8,
NDUFB1, NDUFB10, NDUFB11, NDUFB2, NDUFB2-AS1, NDUFB3, NDUFB4, NDUFB5, NDUFB6, NDUFB7, NDUFB8, NDUFB9, NDUFC1, NDUFC2, NDUFC2-KCTD14, NDUFS1, NDUFS2, NDUFS3, NDUFS4, NDUFS5, NDUFS6, NDUFS7, NDUFS8, NDUFV1, NDUFV1-DT,
NDUFV2, NDUFV2-AS1, NDUFV3, NEAT1, NEB, NEBL, NECAB2, NECAB3, NECAP1, NECAP2, NECTIN1, NECTIN2, NEDD1, NEDD4, NEDD9, NEIL1, NEIL2, NEIL3, NEK1, NEK10, NEK11, NEK2, NEK2-DT, NEK4, NEK5,
NEK7, NEK8, NELFA, NELFB, NELFCD, NELFE, NEMF, NEMP1, NEMP2, NEMP2-DT, NENF, NEO1, NET1, NEU1, NEU3, NEURL1B, NEURL2, NEURL3, NEURL4, NF1, NF2, NFAT5, NFATC2, NFATC2IP, NFATC2IP-AS1,
NFATC3, NFATC4, NFE2L1, NFE2L1-DT, NFE2L2, NFE2L3, NFIA, NFIC, NFIL3, NFKB1, NFKB2, NFKBIA, NFKBIB, NFKBID, NFKBIE, NFKBIL1, NFKBIZ, NFRKB, NFS1, NFU1, NFX1, NFXL1, NFYA, NFYB, NGDN,
NGEF, NGFR, NGLY1, NGRN, NHEJ1, NHERF1, NHLRC1, NHLRC3, NHP2, NHSL1, NHSL3, NIBAN2, NIBAN3, NICOL1, NIF3L1, NIFK, NIFK-AS1, NIN, NINJ1, NINJ2-AS1, NINL, NIP7, NIPA2, NIPAL3, NIPBL,
NIPSNAP1, NIPSNAP2, NISCH, NIT2, NKAIN1, NKAIN4, NKAP, NKAPD1, NKAPP1, NKD1, NKD2, NKILA, NKIRAS1, NKIRAS2, NKRF, NKTR, NKX2-1, NLGN2, NLK, NLN, NLRC5, NLRX1, NMB, NMD3, NME1,
NME1-NME2, NME2, NME4, NME6, NME7, NME9, NMI, NMNAT1, NMRAL1, NMRK1, NMT1, NMT2, NOB1, NOC2L, NOC2LP1, NOC3L, NOC4L, NOCT, NOD1, NOG, NOL10, NOL11, NOL12, NOL3, NOL4,
NOL4L, NOL6, NOL7, NOL8, NOL9, NOLC1, NOM1, NOMO1, NOMO3, NONO, NOP10, NOP14, NOP16, NOP2, NOP53, NOP56, NOP58, NOP9, NOPCHAP1, NORAD, NOSIP, NOTCH1, NOTCH2, NOTUM, NOVA2,
NOX4, NOX5, NOXA1, NOXO1, NPAS1, NPAS2, NPAT, NPC1, NPC2, NPDC1, NPEPPS, NPEPPSP1, NPHP1, NPHP3, NPHP3-ACAD11, NPHP3-AS1, NPHP4, NPHS1, NPIPB2, NPL, NPLOC4, NPM1, NPM3, NPR1, NPRL2,
NPRL3, NPTN, NPW, NQO1, NQO1-DT, NQO2, NQO2-AS1, NR1D1, NR1D2, NR1H2, NR1H3, NR2C1, NR2C2, NR2C2AP, NR2F1, NR2F2, NR2F6, NR3C1, NR3C2, NR4A1, NR4A2, NR4A3, NR6A1, NRARP, NRAS,
NRAV, NRBF2, NRBP1, NRBP2, NRCAM, NRDC, NRDE2, NRF1, NRG3, NRK, NRL, NRM, NRP1, NRSN2, NRSN2-AS1, NRXN2, NRXN3, NSD1, NSD2, NSDHL, NSFL1C, NSG2, NSMCE1, NSMCE1-DT, NSMCE2,
NSMCE3, NSMCE4A, NSMF, NSUN2, NSUN3, NSUN4, NSUN5, NSUN5P2, NSUN6, NSUN7, NT5C, NT5C2, NT5C3A, NT5DC1, NT5DC3, NTAN1, NTAQ1, NTF4, NTHL1, NTMT1, NTN1, NTNG1, NTPCR, NTRK2, NUAK2,
NUB1, NUBP1, NUBP2, NUCB1, NUCB2, NUCKS1, NUCLEOLIN, NUDC, NUDCD1, NUDCD2, NUDCD3, NUDT12, NUDT13, NUDT14, NUDT16, NUDT16-DT, NUDT16L1, NUDT17, NUDT18, NUDT19, NUDT2, NUDT21, NUDT22, NUDT3, NUDT4,
NUDT5, NUDT8, NUDT9, NUF2, NUFIP1, NUFIP2, NUMA1, NUMA1-AS1, NUMBL, NUP107, NUP133, NUP153, NUP155, NUP160, NUP188, NUP214, NUP35, NUP42, NUP43, NUP50, NUP50-DT, NUP54, NUP58, NUP62, NUP62CL,
NUP85, NUP93, NUP93-DT, NUP98, NUS1, NUSAP1, NUTF2, NUTM1, NVL, NXF1, NXN, NXNL2, NXPE3, NXPH3, NXT1, NYAP1, NYNRIN, OAF, OARD1, OASL, OASL2P, OAT, OAZ1, OAZ2, OAZ3,
OBSCN-AS1, OBSL1, OCEL1, OCIAD1, OCLN, ODAD1, ODAD3, ODAD4, ODC1, ODF2, ODR4, OFD1, OGA, OGDH, OGDHL, OGFOD1, OGFOD2, OGFOD3, OGFR, OGFRL1, OGG1, OGT, OIP5, OIP5-AS1, OLA1,
OLFM1, OLFML2B, OLFML3, OMA1, ONECUT1, ONECUT2, OPA1, OPA3, OPHN1, OPN3, OPRL1, OPTN, OR13A1, ORAI1, ORAI2, ORAI3, ORC1, ORC2, ORC3, ORC4, ORC6, ORMDL1, ORMDL2, ORMDL3, OS9,
OSBP2, OSBPL10, OSBPL1A, OSBPL6, OSBPL7, OSBPL8, OSBPL9, OSCAR, OSCP1, OSER1, OSER1-DT, OSGEP, OSGIN1, OSGIN2, OSMR, OSR2, OST4, OSTC, OSTF1, OSTM1, OTOP2, OTUB1, OTUB2, OTUD1, OTUD3,
OTUD4, OTUD5, OTUD6B, OTUD6B-AS1, OTUD7A, OTUD7B, OTULIN, OTULIN-DT, OTULINL, OTX1, OVCA2, OVOL1, OVOL2, OXA1L, OXA1L-DT, OXCT1, OXLD1, OXNAD1, OXR1, OXSM, OXSR1, OXTR, P2RX4, P2RX6, P2RY2,
P2RY6, P3H1, P3H4, P4HA1, P4HA3, P4HB, P4HTM, PA2G4, PAAF1, PABIR1, PABIR2, PABPC1, PABPC4, PABPN1, PACC1, PACRG, PACRGL, PACS1, PACS2, PACSIN1, PACSIN2, PACSIN3, PADI1, PADI2, PAF1,
PAFAH1B1, PAFAH1B2, PAFAH1B3, PAFAH2, PAGR1, PAICS, PAIP1, PAIP2, PAIP2B, PAK1, PAK1IP1, PAK2, PAK4, PALB2, PALD1, PALS1, PALS2, PAM16, PAN2, PAN3, PANK2, PANK4, PANX1, PAOX, PAPLN,
PAPOLA, PAPOLG, PAPPA-AS1, PAPSS1, PAQR4, PAQR8, PARAIL, PARD3, PARD6A, PARD6B, PARGP1, PARK7, PARL, PARN, PARP1, PARP10, PARP12, PARP16, PARP2, PARP3, PARP6, PARP9, PARS2, PARVB, PASK,
PATL1, PATL1-DT, PATL2, PATZ1, PAWR, PAWRP1, PAX8, PAX8-AS1, PAX9, PAXBP1, PAXIP1, PAXIP1-DT, PBDC1, PBK, PBRM1, PBX1, PBX2, PBX4, PBXIP1, PC, PCAT7, PCBD1, PCBD2, PCBP1, PCBP1-AS1,
PCBP2, PCBP3, PCCB, PCDH1, PCDH10, PCDH10-DT, PCDH9, PCDHA13, PCDHAC2, PCDHB13, PCDHB17P, PCDHB3, PCDHGB5, PCDHGC3, PCED1A, PCF11, PCGEM1, PCGF1, PCGF2, PCGF3, PCGF3-AS1, PCGF6, PCID2, PCIF1, PCK1,
PCK2, PCLAF, PCLO, PCM1, PCMT1, PCMTD1, PCMTD2, PCNA, PCNT, PCNX1, PCNX2, PCNX3, PCNX4, PCNX4-DT, PCOLCE, PCOLCE-AS1, PCP4, PCP4L1, PCSK1N, PCSK4, PCSK7, PCTP, PCYOX1, PCYOX1L, PCYT1A,
PCYT2, PDAP1, PDCD10, PDCD11, PDCD2, PDCD2L, PDCD4, PDCD5, PDCD6, PDCD6IP, PDCD7, PDCL, PDCL3, PDE4A, PDE4C, PDE4DIP, PDE5A, PDE6D, PDE7A, PDE8A, PDF, PDGFA, PDGFB, PDHA1, PDHB,
PDHX, PDIA3, PDIA4, PDIA5, PDIA6, PDIK1L, PDK1, PDK2, PDK3, PDLIM2, PDLIM5, PDLIM7, PDP1, PDP2, PDPK1, PDPR, PDPR2P, PDRG1, PDS5A, PDS5B, PDSS1, PDSS2, PDXDC1, PDXDC2P, PDXDC2P-NPIPB14P,
PDXK, PDXP, PDXP-DT, PDZD11, PDZD2, PDZD7, PDZD9, PEAK1, PEDS1, PEDS1-UBE2V1, PEF1, PELI1, PELI3, PELP1, PELP1-DT, PEMT, PEPD, PER1, PER2, PER3, PERM1, PERP, PES1, PET100, PET117,
PEX1, PEX10, PEX11A, PEX11B, PEX11G, PEX16, PEX19, PEX2, PEX3, PEX5, PFDN1, PFDN4, PFKFB2, PFKFB3, PFKFB3-AS1, PFKFB4, PFKL, PFKM, PFKP, PFN1, PFN2, PFN4, PGAM1, PGAM5, PGAP1,
PGAP2, PGAP3, PGAP4, PGAP6, PGBD1, PGBD2, PGBD4, PGBD5, PGD, PGK1, PGLS, PGLS-DT, PGM1, PGM2, PGM3, PGP, PGPEP1, PGR, PGRMC2, PGS1, PHACTR4, PHAF1, PHB1, PHB2, PHC2,
PHC3, PHETA1, PHF1, PHF12, PHF13, PHF14, PHF19, PHF20, PHF20L1, PHF21A, PHF23, PHF3, PHF5A, PHF6, PHF7, PHF8, PHKB, PHKG2, PHLDA1, PHLDA2, PHLDA3, PHLDB1, PHLPP1, PHLPP2, PHOSPHO1,
PHOSPHO2, PHPT1, PHRF1, PHTF1, PHTF2, PHYH, PHYHIPL, PHYKPL, PI4K2A, PI4K2B, PI4KA, PIAS2, PIAS3, PIAS4, PIBF1, PICALM, PICK1, PIDD1, PIERCE1, PIERCE2, PIEZO1, PIGA, PIGB, PIGBOS1, PIGC,
PIGF, PIGG, PIGH, PIGM, PIGN, PIGO, PIGO-AS1, PIGP, PIGQ, PIGS, PIGT, PIGU, PIGV, PIGW, PIGX, PIGZ, PIH1D1, PIH1D2, PIK3AP1, PIK3C2A, PIK3C3, PIK3CA, PIK3CA-DT, PIK3CB, PIK3CD,
PIK3IP1, PIK3R1, PIK3R2, PIK3R3, PIK3R4, PIKFYVE, PIM1, PIM2, PIM3, PIMREG, PIN1, PIN1-DT, PIN4, PINK1, PINX1, PIP4K2C, PIP4P1, PIP5K1A, PIP5K1B, PIP5K1C, PIP5KL1, PIPOX, PIR, PISD, PITHD1,
PITPNA, PITPNA-AS1, PITPNB, PITPNC1, PITPNM1, PITPNM2, PITRM1, PITX1-AS1, PITX2, PITX3, PIWIL2, PJA1, PJA2, PJVK, PKD1, PKD1L2, PKD1P6, PKD2, PKIB, PKIG, PKM, PKMYT1, PKN2, PKN3, PKNOX1,
PKP1, PKP2, PKP3, PKP4, PKP4-AS1, PLA2G12A, PLA2G15, PLA2G4B, PLA2G4C, PLA2G4D, PLA2G4F, PLA2G6, PLA2R1, PLAA, PLAAT3, PLAC1, PLAC8, PLAG1, PLAGL2, PLAUR, PLBD2, PLCB3, PLCB4, PLCD1, PLCG1,
PLCL1, PLD1, PLD2, PLD3, PLD6, PLEC, PLEK2, PLEKHA1, PLEKHA2, PLEKHA3, PLEKHA6, PLEKHA8, PLEKHB1, PLEKHB2, PLEKHD1, PLEKHF2, PLEKHG2, PLEKHG3, PLEKHG4, PLEKHG5, PLEKHG6, PLEKHH1, PLEKHH2, PLEKHH3, PLEKHJ1,
PLEKHM1, PLEKHM1P1, PLEKHM3, PLEKHO1, PLEKHO2, PLGRKT, PLIN3, PLIN5, PLK1, PLK2, PLK3, PLK4, PLLP, PLOD1, PLOD2, PLOD3, PLP1, PLPBP, PLPP3, PLPPR2, PLRG1, PLS1, PLSCR1, PLSCR3, PLXDC1,
PLXNB2, PLXNB3, PLXNC1, PMEL, PMEPA1, PMF1, PMF1-BGLAP, PML, PMM1, PMPCB, PMS1, PMS2, PMS2CL, PMS2P3, PMS2P4, PMS2P7, PMVK, PNCK, PNKD, PNKP, PNN, PNO1, PNP, PNPLA3, PNPLA6,
PNPLA7, PNPLA8, PNPO, PNPT1, PNRC1, PNRC1-DT, PNRC2, POC1B-GALNT4, POC5, PODXL2, POFUT1, POFUT2, POFUT3, POFUT4, POGK, POGLUT1, POGZ, POLA1, POLA2, POLB, POLD1, POLD2, POLD3, POLD4, POLDIP2,
POLDIP3, POLE, POLE2, POLE3, POLE4, POLG, POLG-DT, POLG2, POLH, POLI, POLK, POLM, POLN, POLR1A, POLR1C, POLR1E, POLR1F, POLR1H, POLR1HASP, POLR2B, POLR2C, POLR2D, POLR2E, POLR2F, POLR2G,
POLR2H, POLR2I, POLR2J, POLR2J3-UPK3BL2, POLR2J4, POLR2K, POLR2L, POLR2M, POLR3A, POLR3B, POLR3C, POLR3D, POLR3E, POLR3F, POLR3G, POLR3GL, POLR3H, POLR3K, POLRMT, POM121, POM121C, POM121L2, POMGNT1, POMGNT2, POMT1,
POMT2, POMZP3, PON2, POP1, POP4, POP5, POP7, POPDC3, POR, POT1, POU2F1, POU2F2, POU2F3, POU3F1, POU3F2, POU5F1, PPA1, PPA2, PPAN, PPAN-P2RY11, PPARD, PPAT, PPCDC, PPCS, PPDPF,
PPEF1, PPFIA1, PPFIA3, PPFIA4, PPFIBP1, PPFIBP2, PPHLN1, PPIA, PPIB, PPIC, PPIE, PPIF, PPIH, PPIL1, PPIL2, PPIL3, PPIL4, PPIL6, PPIP5K2, PPL, PPM1A, PPM1B, PPM1D, PPM1E, PPM1F,
PPM1G, PPM1H, PPM1J, PPM1K, PPM1K-DT, PPM1L, PPME1, PPOX, PPP1CA, PPP1CB, PPP1CC, PPP1R10, PPP1R11, PPP1R12A, PPP1R12B, PPP1R12C, PPP1R13B, PPP1R14B, PPP1R14C, PPP1R15A, PPP1R15B, PPP1R16A, PPP1R18, PPP1R2, PPP1R21,
PPP1R26, PPP1R35, PPP1R37, PPP1R3B, PPP1R3C, PPP1R3D, PPP1R3E, PPP1R3F, PPP1R42, PPP1R7, PPP1R8, PPP1R9B, PPP2CA, PPP2CB, PPP2R1A, PPP2R2A, PPP2R2D, PPP2R3A, PPP2R3B, PPP2R3C, PPP2R5A, PPP2R5B, PPP2R5C, PPP2R5D, PPP2R5E,
PPP3CA, PPP3CA-DT, PPP3CB, PPP3CB-AS1, PPP3CC, PPP3R1, PPP4C, PPP4R1, PPP4R2, PPP4R3A, PPP4R3B, PPP4R3B-DT, PPP4R4, PPP5C, PPP5D1P, PPP6C, PPP6R1, PPP6R2, PPP6R3, PPRC1, PPT1, PPT2, PPT2-EGFL8, PPTC7, PPWD1,
PQBP1, PRADC1, PRAF2, PRANCR, PRC1, PRCC, PRCP, PRDM10, PRDM10-DT, PRDM11, PRDM15, PRDM2, PRDM4, PRDM8-AS1, PRDM9, PRDX1, PRDX2, PRDX3, PRDX4, PRDX5, PRDX6, PREB, PRECSIT, PRELID1, PRELID2,
PRELID3A, PRELID3B, PRELID3BP5, PREP, PREPL, PREX1, PRH1, PRH1-PRR4, PRICKLE2, PRICKLE2-AS3, PRICKLE2-DT, PRIM1, PRIM2, PRIMA1, PRKAA1, PRKAB1, PRKAB1-AS1, PRKAB2, PRKACA, PRKAG1, PRKAG2, PRKAR1A, PRKAR2A, PRKAR2A-AS1, PRKAR2B,
PRKCB, PRKCD, PRKCE, PRKCH, PRKCI, PRKCSH, PRKCZ, PRKCZ-DT, PRKD2, PRKDC, PRKG1-AS1, PRKN, PRKRA, PRKRIP1, PRLR, PRMT1, PRMT2, PRMT2IP, PRMT3, PRMT5, PRMT5-DT, PRMT6, PRMT7, PRMT9, PROCA1,
PROCR, PRODHLP, PROM2, PRORP, PRORSD1P, PROSER1, PROSER2-AS1, PROSER3, PRP4K, PRPF18, PRPF19, PRPF3, PRPF31, PRPF38A, PRPF38B, PRPF39, PRPF39-DT, PRPF4, PRPF40A, PRPF40B, PRPF6, PRPF8, PRPSAP1, PRR11, PRR13,
PRR14, PRR14L, PRR15, PRR15L, PRR29, PRR4, PRR5, PRR5-ARHGAP8, PRR7, PRRC1, PRRC2A, PRRC2B, PRRC2C, PRRG2, PRRG4, PRRT1, PRRT1B, PRRT2, PRRT3, PRSS16, PRSS22, PRSS23, PRSS27, PRTG, PRUNE1,
PRXL2A, PRXL2B, PSAP, PSAT1, PSCA, PSD, PSD3, PSD4, PSEN2, PSENEN, PSKH1, PSMA1, PSMA2, PSMA3, PSMA3-AS1, PSMA4, PSMA5, PSMA6, PSMA7, PSMB1, PSMB10, PSMB3, PSMB4, PSMB5, PSMB7,
PSMB8, PSMB8-AS1, PSMB9, PSMC1, PSMC2, PSMC3, PSMC3IP, PSMC4, PSMC5, PSMC6, PSMD1, PSMD10, PSMD11, PSMD12, PSMD13, PSMD14, PSMD14-DT, PSMD2, PSMD3, PSMD4, PSMD5, PSMD6, PSMD7, PSMD7-DT, PSMD8,
PSMD9, PSME3IP1, PSME4, PSMF1, PSMG1, PSMG2, PSMG3, PSMG3-AS1, PSMG4, PSORS1C1, PSPC1, PSPH, PSRC1, PSTK, PSTPIP1, PTAR1, PTBP1, PTBP3, PTCD1, PTCD2, PTCD3, PTDSS2, PTEN, PTGER4, PTGES2,
PTGES2-DT, PTGES3, PTGFRN, PTGR2, PTGR3, PTHLH, PTK2, PTK2B, PTK6, PTK7, PTMA, PTOV1, PTP4A1, PTP4A2, PTPA, PTPDC1, PTPMT1, PTPN1, PTPN11, PTPN12, PTPN13, PTPN14, PTPN18, PTPN2, PTPN21,
PTPN23, PTPN23-DT, PTPN4, PTPN6, PTPRA, PTPRD, PTPRD-DT, PTPRF, PTPRG, PTPRG-AS1, PTPRH, PTPRN2, PTPRS, PTPRU, PTRH1, PTRH2, PTRHD1, PTTG1, PTTG1IP, PUDP, PUF60, PUM1, PUM2, PUM3, PURA,
PURB, PURG, PUS1, PUS3, PUS7, PUS7L, PUSL1, PVALB, PVR, PVT1, PWP1, PWWP2A, PXMP2, PXMP4, PXN, PXN-AS1, PXT1, PXYLP1, PYCR1, PYCR2, PYCR3, PYGB, PYGL, PYM1, PYURF,
QARS1, QDPR, QKI, QPCTL, QPRT, QRFPR, QRICH1, QSER1, QSOX1, QSOX2, QTGAL, QTMAN, QTRT1, QTRT2, R3HCC1L, R3HDM1, R3HDM2, R3HDM2-DT, RAB10, RAB11A, RAB11B, RAB11B-AS1, RAB11FIP1, RAB11FIP2, RAB11FIP4,
RAB12, RAB13, RAB14, RAB17, RAB17-DT, RAB18, RAB19, RAB1A, RAB1B, RAB20, RAB21, RAB22A, RAB23, RAB24, RAB25, RAB26, RAB27A, RAB28, RAB29, RAB2A, RAB2B, RAB30, RAB30-DT, RAB33B, RAB33B-AS1,
RAB35, RAB35-AS1, RAB36, RAB37, RAB39A, RAB3A, RAB3C, RAB3D, RAB3GAP1, RAB3GAP2, RAB3IP, RAB3IP-DT, RAB40B, RAB40C, RAB43, RAB4A, RAB4A-AS1, RAB4B, RAB5A, RAB5B, RAB5C, RAB5IF, RAB6A, RAB6B, RAB7A,
RAB8A, RAB8B, RAB9A, RABAC1, RABEP1, RABEP2, RABEPK, RABGAP1, RABGAP1L, RABGAP1L-DT, RABGEF1, RABGGTA, RABGGTB, RABIF, RABL2A, RABL2B, RABL6, RAC1, RAC3, RACGAP1, RACK1, RAD1, RAD17, RAD18, RAD21,
RAD23A, RAD23B, RAD50, RAD51, RAD51-AS1, RAD51AP2, RAD51B, RAD51C, RAD52, RAD54B, RAD54L, RAD9A, RAD9B, RADIL, RAE1, RAET1G, RAET1K, RAF1, RAG1, RAI1, RAI14, RALA, RALB, RALBP1, RALGAPA2,
RALGAPB, RALGDS, RALGPS1, RALY, RAMAC, RAN, RANBP1, RANBP10, RANBP17, RANBP2, RANBP3, RANBP3-DT, RANBP6, RANBP9, RANGAP1, RAP1A, RAP1B, RAP1GAP2, RAP1GDS1, RAP2B, RAPGEF1, RAPGEF5, RAPGEF6, RAPGEFL1, RAPH1,
RARA, RARG, RARS1, RARS2, RASAL1, RASAL2, RASAL2-AS1, RASD2, RASEF, RASGEF1B, RASGRF1, RASGRP2, RASGRP3, RASIP1, RASL10A, RASSF1, RASSF1-AS1, RASSF3, RASSF3-AS1, RASSF4, RASSF5, RASSF6, RASSF7, RAVER1, RAVER2,
RB1CC1, RBAK, RBAK-RBAKDN, RBBP4, RBBP5, RBBP6, RBBP7, RBBP8, RBBP8NL, RBBP9, RBFA, RBFOX2, RBIS, RBKS, RBL1, RBL2, RBM10, RBM12, RBM12B, RBM12B-DT, RBM14, RBM14-RBM4, RBM15, RBM15-AS1, RBM15B,
RBM17, RBM18, RBM19, RBM20, RBM22, RBM23, RBM25, RBM26, RBM26-AS1, RBM27, RBM27-POU4F3, RBM28, RBM3, RBM33, RBM33-DT, RBM38, RBM39, RBM4, RBM42, RBM43, RBM45, RBM47, RBM48, RBM4B, RBM6,
RBM7, RBM8A, RBMS1, RBMS2, RBMS3, RBMX, RBMX2, RBMXL1, RBPJ, RBSN, RBX1, RC3H1, RC3H1-DT, RC3H2, RCAN1, RCAN3, RCBTB2, RCC1, RCC1L, RCC2, RCCD1, RCE1, RCHY1, RCL1, RCN2,
RCOR1, RCOR3, RDH10, RDH10-AS1, RDH11, RDH13, RDH14, RDM1, RDM1P5, RDX, RECK, RECQL, RECQL4, RECQL5, REEP1, REEP4, REEP5, REEP6, REL, REL-DT, RELA, RELB, RELCH, RELL2, RELT,
REPIN1, REPS1, REPS2, RER1, RERE, REST, RET, RETREG1, RETREG2, RETREG3, RETSAT, REV1, REV3L, REXO2, REXO4, REXO5, RF02164, RFC1, RFC2, RFC4, RFC5, RFESD, RFFL, RFK, RFNG,
RFWD3, RFX1, RFX2, RFX3, RFX5, RFX7, RFXANK, RFXAP, RGL1, RGL2, RGMA, RGMB, RGMB-AS1, RGP1, RGS10, RGS16, RGS17, RGS19, RGS2, RGS20, RGS22, RGS3, RGS5, RGS6, RGS9,
RGS9BP, RHBDD1, RHBDD2, RHBDD3, RHBDF1, RHBDF2, RHBG, RHCE, RHCG, RHEB, RHEBL1, RHNO1, RHOA, RHOB, RHOBTB1, RHOBTB2, RHOBTB3, RHOC, RHOF, RHOG, RHOQ, RHOT2, RHOV, RHPN1, RHPN1-AS1,
RHPN2, RIBC1, RIBC2, RIC1, RIC8A, RIC8B, RICTOR, RIDA, RIF1, RIGI, RIIAD1, RILP, RILPL1, RILPL2, RIMOC1, RIMS1, RIMS3, RIN1, RING1, RINL, RINT1, RIOK1, RIOK2, RIOK3, RIOX1,
RIOX2, RIPK1, RIPK2, RIPK4, RIPOR1, RIPOR2, RIPOR3, RIPOR3-AS1, RIT1, RITA1, RLF, RLIG1, RLIM, RMC1, RMDN1, RMDN2, RMDN3, RMI1, RMI2, RMND1, RMND5A, RMND5B, RMP24, RMRP, RN7SK,
RN7SKP11, RN7SKP175, RN7SL1, RN7SL181P, RN7SL2, RN7SL3, RN7SL346P, RN7SL382P, RN7SL444P, RN7SL446P, RN7SL496P, RN7SL519P, RN7SL521P, RN7SL525P, RN7SL614P, RN7SL688P, RN7SL716P, RN7SL736P, RN7SL774P, RN7SL832P, RN7SL863P, RNA5SP146, RNA5SP152, RNA5SP162, RNA5SP21,
RNA5SP212, RNA5SP245, RNA5SP304, RNA5SP432, RNA5SP492, RNA5SP89, RNASE11, RNASE4, RNASEH1, RNASEH1-DT, RNASEH2A, RNASEH2C, RNASEK, RNASEK-C17orf49, RNASEL, RNASET2, RND1, RND2, RND3, RNF11, RNF114, RNF115, RNF121, RNF123, RNF126,
RNF13, RNF130, RNF138, RNF139, RNF139-DT, RNF14, RNF141, RNF144A, RNF144B, RNF145, RNF146, RNF149, RNF150, RNF157, RNF157-AS1, RNF166, RNF167, RNF168, RNF170, RNF181, RNF185, RNF187, RNF19A, RNF19B, RNF20,
RNF207, RNF213, RNF213-AS1, RNF214, RNF215, RNF216, RNF216P1, RNF220, RNF222, RNF223, RNF225, RNF227, RNF24, RNF26, RNF32, RNF32-DT, RNF34, RNF38, RNF4, RNF40, RNF41, RNF43, RNF44, RNF5, RNF6,
RNF7, RNF8, RNFT1, RNFT1-DT, RNFT2, RNGTT, RNMT, RNPC3, RNPC3-DT, RNPEP, RNPS1, RNU1-142P, RNU1-153P, RNU1-38P, RNU1-5P, RNU11, RNU12, RNU2-17P, RNU2-19P, RNU2-2, RNU2-63P, RNU4-1, RNU4-13P, RNU4ATAC, RNU5A-1,
RNU5A-8P, RNU5B-1, RNU5D-1, RNU5E-4P, RNU6-1, RNU6-1105P, RNU6-2, RNU6-450P, RNU6-563P, RNU6-7, RNU6-786P, RNU6-8, RNU6-813P, RNU6-826P, RNU6-841P, RNU6-863P, RNU6-9, RNU6-92P, RNU6-993P, RNU6ATAC, RNU7-1, RNU7-27P, RNU7-92P, RNVU1-14, RNVU1-15,
RNVU1-19, RNVU1-21, RNVU1-27, RNVU1-28, RNVU1-2A, RNVU1-34, RNVU1-6, RNY1, RNY4, RO60, ROBO1, ROBO3, ROCK1P1, ROCK2, ROGDI, ROMO1, ROPN1L, ROR2, RORA-AS1, RORC, ROSSALIND, RP2, RP9, RPA1, RPA2,
RPA3, RPAP3, RPE, RPF2, RPGR, RPGRIP1, RPGRIP1L, RPH3AL, RPH3AL-AS1, RPIA, RPL10, RPL10A, RPL12, RPL13, RPL13A, RPL13AP17, RPL13P5, RPL14, RPL15, RPL17, RPL17-C18orf32, RPL18, RPL18A, RPL19, RPL21,
RPL21P116, RPL22, RPL22L1, RPL23A, RPL23AP5, RPL23AP7, RPL23AP79, RPL23AP81, RPL23AP82, RPL24, RPL26, RPL26L1, RPL26L1-AS1, RPL27, RPL27A, RPL28, RPL29, RPL3, RPL30, RPL31, RPL32, RPL32P30, RPL34, RPL34-DT, RPL35,
RPL35A, RPL36, RPL36A, RPL36A-HNRNPH2, RPL36AL, RPL36AP21, RPL37, RPL37A, RPL37A-DT, RPL38, RPL4, RPL41, RPL5, RPL5P24, RPL5P7, RPL6, RPL7, RPL7A, RPL7L1, RPL8, RPL9, RPLP0, RPLP0P12, RPLP1, RPLP2,
RPN1, RPN2, RPP14, RPP21, RPP25L, RPP30, RPP38, RPP38-DT, RPP40, RPPH1, RPRD1A, RPRD1B, RPRD2, RPS10, RPS10-NUDT3, RPS11, RPS12, RPS13, RPS14, RPS15, RPS15A, RPS15P2, RPS16, RPS17, RPS18,
RPS19, RPS19BP1, RPS2, RPS20, RPS20P28, RPS20P33, RPS21, RPS21-DT, RPS23, RPS24, RPS25, RPS26, RPS27, RPS27A, RPS27L, RPS28, RPS29, RPS29P24, RPS2P46, RPS3, RPS3A, RPS4X, RPS4XP16, RPS5, RPS6,
RPS6KA4, RPS6KA5, RPS6KB1, RPS6KB2, RPS6KC1, RPS6KL1, RPS7, RPS8, RPS9, RPSA, RPSAP31, RPUSD1, RPUSD3, RPUSD4, RRAGA, RRAGB, RRAGC, RRAGC-DT, RRAGD, RRAS, RRAS2, RRBP1, RRM1, RRM2, RRM2B,
RRN3, RRP1, RRP12, RRP15, RRP1B, RRP36, RRP7A, RRP7BP, RRP9, RRS1, RRS1-DT, RSAD1, RSBN1, RSBN1L, RSF1, RSL1D1, RSL24D1, RSPH1, RSPH1-DT, RSPH14, RSPH3, RSPH4A, RSPRY1, RSRC1, RSRC2,
RSRP1, RSU1, RTBDN, RTCA, RTCB, RTEL1, RTEL1-TNFRSF6B, RTF1, RTF2, RTKN, RTL10, RTL5, RTL6, RTL8A, RTL8B, RTL8C, RTN3, RTN4, RTRAF, RTTN, RUBCN, RUFY1, RUFY2, RUFY3, RUMY1,
RUMY2, RUNDC3A, RUNDC3B, RUNX2, RUSC1, RUSC1-AS1, RUSF1, RUSF1-DT, RUVBL1, RUVBL2, RWDD1, RWDD2A, RWDD2B, RWDD4, RXRA, RXRB, RXYLT1, RYK, S100A1, S100A10, S100A11, S100A13, S100A16, S100A2, S100A4,
S100PBP, S1PR2, SAAL1, SAC3D1, SACK1A, SACK1D, SACK1E, SACK1F, SACK1G, SACK1H, SACM1L, SACS, SAE1, SAFB, SAFB2, SAMD10, SAMD11, SAMD12, SAMD13, SAMD14, SAMD15, SAMD4A, SAMD4B, SAMD8, SAMHD1,
SAMM50, SAMTOR, SANBR, SAP130, SAP18, SAP25, SAP30, SAP30-DT, SAP30BP, SAP30L, SAP30L-AS1, SAPCD2, SAR1A, SAR1B, SARAF, SARNP, SARS1, SARS2, SART1, SART3, SASS6, SAT1, SAT1-DT, SATB1, SAV1,
SAXO1, SAXO2, SAXO5, SAXO6, SAYSD1, SBDS, SBDSP1, SBF1, SBF2, SBF2-AS1, SBK1, SBNO1, SBNO1-AS1, SBNO2, SC5D, SCAF1, SCAF11, SCAF4, SCAI, SCAMP1, SCAMP1-AS1, SCAMP2, SCAMP3, SCAMP4, SCAMP5,
SCAND1, SCAND3, SCAND3-AS1, SCAP, SCAPER, SCARA5, SCARB1, SCARB2, SCARNA16, SCARNA2, SCD, SCFD2, SCGB1D2, SCIRT, SCLT1, SCLY, SCMH1, SCMH1-DT, SCML1, SCN2A, SCN4A, SCN4B, SCN5A, SCNN1A, SCNN1G,
SCO1, SCO2, SCOC, SCP2, SCPEP1, SCRIB, SCRN2, SCRN3, SCTR-AS1, SCUBE1, SCUBE2, SCYL1, SDAD1, SDAD1P1, SDC1, SDC2, SDC4, SDCBP, SDCBP2-AS1, SDE2, SDF2L1, SDF4, SDHA, SDHAF1, SDHAF2,
SDHAF3, SDHAF4, SDHAP1, SDHAP2, SDHAP4, SDHB, SDHC, SDHD, SDK1, SDK2, SDR39U1, SDSL, SEC11A, SEC13, SEC14L1, SEC14L5, SEC16A, SEC1P, SEC22A, SEC22B, SEC22C, SEC23A, SEC23B, SEC23IP, SEC24A,
SEC24B, SEC24B-AS1, SEC24C, SEC24D, SEC31A, SEC31B, SEC61A1, SEC61A2, SEC61B, SEC61G, SEC61G-DT, SEC62, SEC63, SECISBP2, SECISBP2L, SEH1L, SEL1L, SEL1L2, SELENBP1, SELENOF, SELENOH, SELENOI, SELENOK, SELENOM, SELENOO,
SELENOS, SELENOT, SELENOW, SEM1, SEMA3B, SEMA3C, SEMA3G, SEMA4B, SEMA4C, SEMA4D, SEMA4F, SEMA5B, SEMA6A, SEMA6B, SEMA6C, SENP1, SENP2, SENP3, SENP5, SENP7, SENP8, SEPHS1, SEPSECS, SEPTIN1, SEPTIN10,
SEPTIN2, SEPTIN3, SEPTIN4, SEPTIN4-AS1, SEPTIN5, SEPTIN7, SEPTIN7-DT, SEPTIN7P13, SEPTIN7P2, SEPTIN7P9, SEPTIN9, SERAC1, SERBP1, SERGEF, SERINC1, SERINC3, SERINC5, SERP1, SERPINB5, SERPINB9, SERPINF1, SERPINH1, SERPINI1, SERTAD1, SERTAD2,
SERTAD3, SERTAD3-AS1, SESN1, SESN3, SESTD1, SET, SETD1A, SETD1B, SETD2, SETD3, SETD4, SETD5, SETD6, SETD9, SETDB1, SETDB2, SETMAR, SETX, SEZ6, SEZ6L, SEZ6L2, SF1, SF3A1, SF3A2, SF3A3,
SF3B1, SF3B2, SF3B3, SF3B4, SF3B5, SF3B6, SFI1, SFMBT1, SFN, SFPQ, SFR1, SFSWAP, SFT2D1, SFT2D3, SFTPC, SFXN1, SFXN2, SFXN3, SFXN4, SFXN5, SGF29, SGK1, SGK3, SGMS1, SGMS2
